# G protein-coupled amine receptor activity

Organism: Gallus gallus
Source: Gene Ontology annotations
Aspect: molecular function
Evidence codes: IEA electronic annotation

Combining with an extracellular amine and transmitting the signal across the membrane by activating an associated G-protein; promotes the exchange of GDP for GTP on the alpha subunit of a heterotrimeric G-protein complex.

Genes annotated directly (1):
- TAAR1 (trace amine associated receptor 1): enables, IEA

Further genes annotated to more specific terms (37):
- HTR1A (5-hydroxytryptamine receptor 1A)
- LOC427545 (histamine H3 receptor)
- ADRA2C (adrenoceptor alpha 2C)
- HRH4 (histamine receptor H3)
- ADRA2A (adrenoceptor alpha 2A)
- ADRA1D (adrenoceptor alpha 1D)
- ADRA1B (adrenoceptor alpha 1B)
- CHRM2 (cholinergic receptor muscarinic 2)
- HTR5A (5-hydroxytryptamine receptor 5A)
- HTR1F (5-hydroxytryptamine receptor 1F)
- ADRA2B (adrenoceptor alpha 2B)
- HTR7L (5-hydroxytryptamine receptor 7 like)
- A0A8V0YDX3
- ADRB3 (adrenoceptor beta 3)
- HRH1 (histamine receptor H1)
- CHRM5 (cholinergic receptor muscarinic 5)
- LOC422929 (histamine H2 receptor-like)
- HTR1B (5-hydroxytryptamine receptor 1B)
- HTR2C (5-hydroxytryptamine receptor 2C)
- HTR1E (5-hydroxytryptamine receptor 1E)
- CHRM4 (cholinergic receptor muscarinic 4)
- A0A8V0XNW2
- HRH3 (histamine receptor H3)
- A0A8V1A7R6
- ADRB1 (adrenoceptor beta 1)
- HTR1D (5-hydroxytryptamine receptor 1D)
- DRD4 (dopamine receptor D4)
- CHRM3 (cholinergic receptor muscarinic 3)
- HRH2 (histamine receptor H2)
- HTR2B (5-hydroxytryptamine receptor 2B)
- HTR2A (5-hydroxytryptamine receptor 2A)
- TAAR2 (trace amine associated receptor 2)
- HTR4 (5-hydroxytryptamine receptor 4)
- HTR7 (5-hydroxytryptamine (serotonin) receptor 7, adenylate cyclase-coupled)
- LOC428525 (histamine H3 receptor-like)
- HTR6 (5-hydroxytryptamine receptor 6)
- A0A8V0Z6Z5

Identifier: GO:0008227
Synonyms: amine receptor activity, G-protein coupled; G-protein coupled amine receptor activity
Parent terms: is a G protein-coupled receptor activity
Child terms with annotated genes: trace-amine receptor activity (3); adrenergic receptor activity (10); histamine receptor activity (7); G protein-coupled serotonin receptor activity (15); G protein-coupled acetylcholine receptor activity (5)
